Organism: Mus musculus
Source: TransmiR v3, literature

Repressed microRNAs (1):
- mmu-mir-29a: C2C12, ChIP, Luciferase reporter assay, GST pull-down assays; PMID 36309571

Transcription factor: Gata4 (GATA binding protein 4)
